Phenotype: muscle cell of abdominal 4 dorsal oblique muscle 5
Species: Drosophila melanogaster
Database: FlyBase phenotype annotations (phenotypic class, or the anatomical structure affected)
Description: Any muscle cell (FBbt:00005074) that is part of some abdominal 4 dorsal oblique muscle 5 (FBbt:00058601).
Identifier: FBbt:00000788
Synonyms: A4 DO5 cell
Parent terms: is a muscle cell of dorsal oblique muscle 5; is a abdominal 4 dorsal oblique muscle cell; part of abdominal 4 dorsal oblique muscle 5

Genes whose perturbation gives this phenotype (5):
- spdo (sanpodo): spdo<K433> PMID:10068642
- numb (numb): numb<1> PMID:10068642; numb<1> PMID:9428422
- ab (abrupt): ab<clu-1> PMID:7498790; ab<clu3> PMID:7498790; ab<clu2> PMID:7498790; 2 more
- kn (knot): kn<hs.PS> PMID:10068642
- insc (inscuteable): insc<P49> PMID:10068642
